Organism: Homo sapiens
Source: miEAA, miRPathDB GO Biological process mature

microRNAs (2):
hsa-miR-424-5p, hsa-miR-200a-5p

microRNA set: blastocyst formation
